GO term: negative regulation of dendritic cell antigen processing and presentation
Species: Bos taurus
Database: Gene Ontology annotations
Description: Any process that stops, prevents, or reduces the frequency, rate, or extent of dendritic cell antigen processing and presentation.
Identifier: GO:0002605
Synonyms: down regulation of dendritic cell antigen processing and presentation; down-regulation of dendritic cell antigen processing and presentation; downregulation of dendritic cell antigen processing and presentation
Parent terms: is a negative regulation of antigen processing and presentation; is a regulation of dendritic cell antigen processing and presentation
Regulates: negatively regulates dendritic cell antigen processing and presentation
Aspect: biological process
Evidence codes: IEA electronic annotation

Genes annotated directly (1):
- THBS1 (thrombospondin 1): involved in, IEA
